Disease: nephrotic syndrome type 5
Species: Homo sapiens
Database: Rat Genome Database disease ontology annotations
Description: A familial nephrotic syndrome characterized by prenatal or neonatal onset of progressive renal failure with proteinurea and edema that has material basis in homozygous or compound heterozygous mutation in the LAMB2 gene on chromosome 3p.
Identifier: DOID:0080380
Synonyms: Diffuse Renal Mesangial Sclerosis, with Ocular Abnormalities; nephrotic syndrome type 5, with or without ocular abnormalities; NPHS5
Parent terms: is a autosomal recessive disease; is a Congenital Nephrotic Syndrome with or without Ocular Abnormalities; is a Sclerosis
Evidence codes: IAGP association of genotype and phenotype

Genes annotated directly (2):
- LAMB2 (laminin subunit beta 2): IAGP from ClinVar; IAGP from OMIM; IAGP from ClinVar PMID:15367484; 11 more
- PPP2R5D (protein phosphatase 2 regulatory subunit B'delta): IAGP from ClinVar PMID:25741868
